latex allergy
Xenopus tropicalis, Alliance of Genome Resources disease annotations

An allergic disease that is triggered by latex.

Identifier: DOID:0060532
Synonyms: latex allergies; Latex Hypersensitivities; Latex Hypersensitivity; Natural Rubber Latex Allergy; Rubber Allergies; Rubber Allergy
Parent terms: is a allergic disease
Evidence codes: IEA electronic annotation

Associated genes (1):
- mhc2-dab (major histocompatibility complex, class II, DA beta): implicated via orthology, IEA based on HLA-DQB1 (Hsa), HLA-DRB1 (Hsa)
